# SOX1 (SRY-box transcription factor 1)

Organism: Homo sapiens
Source: ChEA3 tissue library, other lower GI
Content: genes co-expressed with the factor in samples of this tissue

Co-expressed genes (300):
XAGE1B, IGHV3OR16-8, XAGE1A, SPANXA1, SPANXA2, SOX14, IGHV3OR16-10, STYXL2, CES1P2, IGKV1-13, APCDD1L, RP11-468N14.10, MAGEB2, SPANXB1, KRT79, UGT2B26P, RP11-813N20.2, IGLV6-57, RP11-1137G4.4, RPL23AP39, LRRC38, OR5M6P, IGHG2, CALCA, IGHV3-60,
OR4A1P, LCE3D, AKR1C1, AREG, RFX8, IGLVI-56, HHIPL2, RP11-468N14.6, LCE2D, RP11-738O11.12, RP3-455E7.1, IGHV3OR16-9, PCOLCE2, AP000949.1, RP4-614C10.5, CTB-60B18.15, KRT43P, KRTAP13-2, RPS26P24, RP13-644M16.1, PCMTD1P3, PSMC1P5, DAMA-236L13.19, FOXG1, LY6G6D,
DDX43P3, AP000647.3, OR10N1P, RFPL4AP6, PRAC1, OR5D13, CRYAA, MAGEA2B, RP11-536C10.5, BPIFB5P, IGLV2-33, HMGN1P11, NOX1, IGHV3-43, TULP3P1, IGHV3-75, PTPRO, IL36B, KCNN4, RP11-80F22.8, SLCO1B3, CTB-31N19.4, SPANXN1, RP13-644M16.2, IGHV7-56,
RGS21, IGHG3, PPIAL4C, AC103563.4, KRTAP10-6, OR5L2, IGHG4, CTD-3214H19.16, IGHV3-6, IGHV3-65, PPP1R12BP2, IGKV2-40, RP11-1212A22.8, RP11-125O5.2, RP11-1267H10.4, RP11-468N14.4, IGHV2-26, LL22NC03-24A12.9, SERPIND1, ERFE, OR6B3, UGT1A11P, AC009286.1, AC013444.1, IGHVII-31-1,
RP11-361F15.5, LHX3, TRBV8-2, RP11-19J5.1, IGKV3D-15, ALG1L14P, RP11-508N22.6, IGHJ5, RP11-463H24.1, RPSAP39, RP4-800G7.1, HOXB9, FUCA1P1, MARCHF11, RP11-83M16.1, CFHR2, SPANXD, PPBPP2, RP11-1267H10.1, IGKV2OR2-1, IGHV1OR15-9, IGLV3-29, RP11-443P15.2, OR10J6P, IGKV2-26,
RP11-328P23.2, IGLV8-61, IGHV1OR15-6, C10orf90, CEACAM5, RPSAP71, LL22NC03-88E1.18, CFHR5, CD70, IGHV1-12, IGKV1-33, KRTAP4-1, FOXQ1, IGHV3-38, AZGP1, TFF1, UGT2A1, RP11-88L20.1, IGLV3-21, KRT6B, RNF43, RP11-812E19.9, IGKV1OR2-1, L1TD1, OR2L2,
RPS28P7, FGFR3P5, SRXN1, ATP5MC1P6, IGHV4-61, NEFLP1, IGKV1OR-2, RP11-618I10.2, SCML2P1, RP11-298A10.2, IGHV3-62, PROSER1, AZGP1P1, PYGB, SPOPL, IGKV6D-21, IGKV3-20, LIPM, BAAT, FERMT1, CEACAM6, UGT1A9, OR11M1P, UGT2A3, RP11-414C16.1,
AQP7P3, UGT2A2, RP11-1379J22.7, SPRR2D, CPN1, IGKV1-6, RP11-834C11.12, IGHV4-39, RP4-609E1.2, UGT2B27P, RP11-290I21.2, IGHV1-67, RP5-991C6.2, RP13-644M16.5, IGHV3-11, GPX2, IGLC1, HNRNPA1P26, RP11-122L4.2, RBMXP2, RP11-1267H10.3, IGKV2D-40, IGKV1D-35, UGT2B4, PRR35,
IGLV2-5, CFHR4, F9, FRG2EP, DKK4, NXPE4, IGKV1OR2-11, IGKV1OR2-9, SDC1, FZD10, CTD-2005D20.1, RP11-468N14.09, RP11-404G16.2, GGH, SLCO1B1, CLCNKB, UGT2B7, IGHV1-14, NTMT2, C3P1, IGHG1, IGKV3-7, UGT2B10, APCS, FOXI1,
AMBP, IGKV1D-39, ZNF773, IGLV2-11, TNFRSF6B, APOA5, IGHJ4, RP11-320N7.1, TMEM174, CRP, IGKV1D-27, IGHV3OR15-7, TRIML1, APOA2, HPX, UMOD, RP11-441M10.1, PON1, RP11-310E22.6, MAPK6P2, CTA-444M12.3, MTCO3P5, SERPINB5, TF, IGHV3-19,
IGHV6-1, TMPRSS11E, KNG1, AC090094.1, IGKV1-9, AMELX, AC136616.2, APOH, IGLV2-18, WFDC10A, CT83, FGA, PLG, IGLV3-1, FGG, APMAP, GLYATL1P4, RP11-468N14.7, CACNA2D4, LYRM2, CPNE7, HRG, IGHV3-71, DTNA, USP40,
HAO1, SERPINC1, ATP6V1G3, HP, RP11-5P18.10, FOXI2, CYP2E1, SERPINA11, C9, PGDP1, IGHVII-78-1, IGKV6-21, IGHV1-2, PRNP, RAB5IF, ASCL2, NAT8, CBLIF, PRDM12, FOSL1, PGLYRP2, IGHV3-23, ITIH3, LGR6, LFNG
